ZNF614 (zinc finger protein 614)
Homo sapiens, ChEA3 tissue library, liver

Content: genes co-expressed with the factor in samples of this tissue

Co-expressed genes (300):
AFP, ZNF761, UBE2Q2, PWWP3B, FLRT3, AK4, ZRANB3, HNRNPA1P27, PLEKHH1, MIER3, SLC25A36, RCBTB1, SKP2, KPNA3, LAMA1, HOOK3, GPC3, MOSPD1, ASRGL1, CASK, COL4A5, AC078899.3, COL4A6, FLRT2, SPINK1,
SLC1A3, REEP1, RPS6KA3, PGF, LL0XNC01-131B10.2, SLC7A6, NEU1, S100A13, NAP1L4P1, MFSD6L, ZNF702P, ZNF613, FYRD1, PGM3, RPRM, MAGED4B, CNOT11, ZNF223, SLC9A6, MAGED1, MS4A18, HSPA5, OTX2, HSP90B1, SMARCA1,
SYTL5, STX3, SPINT1, SYT6, ZNF826P, CXCL17, GOLM1, SMIM10L2A, ESRP1, RP11-420K14.1, PDIA6, IGSF3, NT5C2, IHH, ZNF615, OCLN, ZNF415, HYOU1, GRIP1, PITX2, SPART, P2RY6, RP11-366M4.14, ZNF211, RCC2P6,
MYO3A, GGT3P, TYRO3, LHFPL2, PDIA4, HEPH, ZNF607, LGI4, ZNF204P, CCNJ, FAM220CP, ZBTB40, NCAPD2P1, B4GALT4, VSTM5, SLC9A7, PKDCC, PDIA3, IWS1, NRDC, VN1R51P, ZNF468, DUSP13B, ZNF432, CTSV,
CLDN18, B4GALT6, PARM1, MEX3C, RFX6, LRRC1, GFPT1, F11R, HS6ST2, F2RL1, MOB3B, OOSP2, MIS12, RBM11, H2AP, ZNF160, HNRNPA1P64, SEC31A, KRAS, OFD1, MORF4L2, SUCO, ANAPC4, MYO9A, ITLN2,
AC226119.4, GAS2L1P2, RAB15, IGSF1, ZNF813, CAPRIN2, PTPRM, CTD-2331H12.5, HAVCR1, TFCP2L1, APLP2, TCAF1, ELP1, SERPINA7, IGF2BP1, ZNF649, TMEM164, SURF4, CACHD1, GGTLC5P, GJA1, OVOL1, IL36G, GVINP2, RPN2,
FAM174B, ZNF391, PRSS46P, DHX32, DOCK3, TRIM6, TRIM24, CDS1, APBB1, SOS1, ARID3B, TBC1D3K, IGF2BP2, ZG16, JADE3, SALL4, FAF2, PRPF39, DNAJB11, BIN1, ZNF165, ALDH18A1, MANBA, KIFBP, BRSK1,
ATP2A2, CYMP, ZNF711, STT3A, ZSCAN4, TDP2, NEDD4L, FAM219B, DDOST, ZNF28, ZNF525, EDA2R, ROBO2, STK39, P3H2, MANF, SRSF12, SIPA1L1, ENTREP2, ZNF558, XKRX, ZMYM3, ZNF816, OVOL2, STARD4,
ATP9A, DPY19L3, TCEAL9, DAGLA, RTL9, USP46, ZNF549, CRELD1, HYCC1, BCORL1, FAR1, ZSCAN12P1, NR6A1, CDX2, TRNP1, YTHDC1, UGT3A2, CDH1, POLR2B, TNFRSF10B, PSEN1, TCP1, TRIM71, MFGE8, ZNF600,
RP11-560L11.1, KLB, GBF1, CCDC183, CTPS2, PPP4R3A, OR8Q1P, ERMP1, EPCAM, KDM6A, DRAXINP1, TPM3P9, GRK3, PRDX4, CANX, TRPV6, PVR, CMTM4, NSUN7, ZNF189, KLHL13, THOC5, MIA-RAB4B, ZNF518B, LCN9,
ELOVL4, OSBPL8, TMEM255A, GATA5, SACK1F, RADX, PAPSS1, SSXP10, ZNF93, BMP2, TMEM50B, CAPN14, MRPS6, ADGRD1, BATF3, SLC7A6OS, MERTK, TSPYL2, NDNF, MEP1A, ZNF222, PRRC1, KDM5C, EBF4, GPR160,
ZIK1, CPE, SCMH1, C1orf116, HSPA12A, HTR1E, ALOX15B, STT3B, ABCA7, CLEC18C, ENTPD4, IGDCC4, EDA, HMGCR, APOA4, ASXL1, GGTLC3, DUOX1, FAM9A, RHOBTB2, CTD-2503O16.1, TUT4, DCPH1, STK26, DDX52
